Organism: Mus musculus
Source: Enrichr library MGI Mammalian Phenotype Level 4 2024
Set type: genes associated with a phenotype
Resource: http://www.informatics.jax.org/

Genes (425):
Abcd3, Acacb, Acbd5, Acvr1c, Adamts1, Adcy3, Adgra1, Adpgk, Aebp1, Afap1l2, Agl, Agpat2, Agrp, Agt, Ahnak, Akap9, Akt1, Aktip, Alpl, Amacr, Amer1, Angptl2, Angptl4, Ap1s2, Ap4e1,
Aqp1, Arid4b, Arpc2, Arsj, Asb2, Aspa, Tat, Atp5if1, Atp6v0a1, Atp8b1, Atrn, Bckdk, Bcl2l11, Bhmt, Bmal1, Bscl2, Bub1b, C3, C6ORF15, C9orf72, Cacna2d2, Camkk2, Camkmt, Cand2, Cav1,
Cbl, Cbx6, Ccnd2, Ccny, Cd14, Cdh23, Cers6, Cfap161, Chad, Chd7, Chn1, Chsy3, Cibar1, Cideb, Cidec, Cisd2, Ckb, Clcnka, Clec3a, Clic5, Cln6, Clpp, Cmtr2, Cnot7, Cnr1,
Col1a1, Col1a2, Col4a5, Copb2, Cpap, Crhr2, Crybg1, Csmd3, Scp2, Ctdspl2, Cux1, Cyb5d1, Cyb5r4, Cygb, Cyp11b1, Cyp27b1, D630045J12Rik, Dazap1, Dbn1, Dclk2, Dcun1d3, Ddx51, Dguok, Dlg4, Dlgap4,
Dll1, Dmd, Dnase1l2, Dock9, Dsg3, Duoxa2, Dus2, Dusp1, Dync1i2, Dynlrb2, E2f1, Edem1, Efemp1, Efr3b, Eif2ak1, Eif4ebp1, Eif4h, Eif6, Elmod1, Emx1, Enam, Entpd6, Epb41l1, Eps15l1, Erap1,
Ercc2, Erlec1, Esco1, Fads1, Fam120a, Fam163a, Fam20a, Fech, Fmo3, Foxj3, Fto, G0s2, Gabra2, Galnt18, Gamt, Gatm, Gcgr, Gdap2, Ghsr, Gkn2, Glp1r, Gnas, Gngt2, Gnl2, Gpat3,
Gpld1, Gpr22, Gpr55, Gpr65, Gpr82, Grik1, Grm5, Gsk3a, Gtf2ird1, Gulp1, Gxylt2, Hadh, Hat1, Hbs1l, Hexb, Hgsnat, Hook3, Hrh1, Hs3st3a1, Hsd17b1, Hspbap1, Htr1b, Htr6, Htra2, Ide,
Idua, Ifrd2, Igf2bp2, Il12rb1, Ino80d, Insr, Iqcb1, Irs1, Itch, Ivl, Izumo1r, Jmjd4, Kazn, Kcne1, Khsrp, Klf15, Klf3, Kmt2e, Kmt5b, Krtap17-1, Ldha, Leprot, Lgi1, Lin28a, LINC01157,
Lingo2, Lmna, Lmod3, Lnpep, Lpar1, Lrig1, Lst1, Ltbp1, Ly86, Map2k2, Mapk8, Mark3, Mboat4, Mc2r, Mchr1, Mcm2, Mep1a, Mfsd2a, Mgme1, Mgrn1, Mid1, Mir129-2, Mir378a, Mlx, Mmaa,
Mras, Mstn, Mturn, Myl3, Myo6, Naa10, Nadk, Natd1, Nbas, Ncoa1, Ncoa3, Ncoa6, Ncor1, Neb, Nhp2, Nox3, Npepps, Npr3, Nptn, Npy6r, Nr1d1, Nr1h4, Nr2e1, Nrxn1, Nsun2,
Nts, Nudt6, Nup62, Ogdh, Opa1, Opa3, Or4m1, Orc1, Osbpl3, Ostm1, P3h1, Pbx3, Pcdh18, Pde1a, Peli3, Pex3, Pfas, Pfkm, Pfn1, Phex, Phf2, Phf20, Phf20l1, Phip, Pik3c2a,
Pip4k2b, Pitx3, Plau, Plb1, Plcb4, Plin1, Plin2, Pmel, Polb, Polg, Popdc1, Pparg, Prdm10, Prdm4, Prep, Prkce, Psip1, Pgf, Pthlh, Ptpn11, Ptpn2, Ptprd, Pum2, Pycr2, Pyy,
Rab6b, Rad18, Rad23b, Rapgef3, Rasgrf1, Rbm38, Rcan1, Reep1, Rgs5, Rhobtb3, Rimklb, Rln3, Rnf10, Rnf43, Sag, Ror2, Rps2, Rrbp1, Rreb1, Rrm2b, Rspo1, Runx3, Rusc1, Rxfp4, Ryr1,
Cabp1, Safb2, Samd4, Scarb2, Sec23a, Sec24a, Sec61a1, Setd1a, Sfrp1, Sgms1, Sgsh, Shisa7, Sik1, Sik3, Sirt6, Slc12a2, Slc13a5, Gda, Slc25a21, Slc25a25, Slc25a30, Slc29a1, Slc29a3, Slc2a4, Slc2a6,
Slc38a10, Slc3a1, Slc51b, SLC52A1, Slc5a2, Slc5a7, Slc6a19, Slurp1, Smc3, Smc6, Smdt1, Snap47, Socs3, Sod2, Xdh, Sox18, Sox21, Sox8, Sox9, Sptb, Sra1, Ssbp2, Ssh2, St18, Stag1,
Stat5b, Stk32c, Stmn2, Sufu, Supt7l, Susd6, Syne2, Tars3, Tbc1d1, Tcf7l2, Tenm4, Tex261, Tfap4, Tgfb1, Thra, Tial1, Timm50, Tmem248, Tmem72, Tmprss15, Tnk1, Tnks, Tnni2, Trafd1, Trim29,
Trim66, Tspoap1, Ttbk1, Twist1, Twist2, Ubr1, Ufl1, Umod, Ush1c, Usp15, Usp33, Vgf, Vil1, Vipr2, VNN3P, Vsig4, Whrn, Wnt10a, Ydjc, Zbtb16, Zdhhc5, Zfand5, Zfp467, Zhx3, Zmynd8

Gene set: Decreased Total Body Fat Amount MP:0010025
